Organism: Danio rerio
Source: Alliance of Genome Resources curated wild-type expression
Aspect: zebrafish anatomy

Genes expressed here (160):
- ackr5: (Hatching:Long-pec, RNA in situ) PMID:33785593; (Larval:Day 4, RNA in situ) PMID:33785593
- acvrl1: (Pharyngula:Prim-25, RNA in situ) PMID:12050147
- ahr2: (Hatching:Long-pec, RNA in situ) PMID:28817646
- antxr1c: (Pharyngula:Prim-5, RNA in situ) PMID:19308258
- aplnra: (Pharyngula:Prim-15, RNA in situ) PMID:32955436; (Segmentation:26+ somites, RNA in situ) PMID:17090656; 1 more
- aplnrb: (Pharyngula:Prim-15, RNA in situ) PMID:32955436; (Pharyngula:Prim-5, RNA in situ) PMID:32955436
- arap3: (Hatching:Long-pec, RNA in situ) PMID:24163130; (Pharyngula:Prim-5, RNA in situ) PMID:24163130
- arhgap29a: (Pharyngula:Prim-5, RNA in situ) PMID:19308258
- atoh8: (Pharyngula:Prim-5, RNA in situ) PMID:24463812
- bcl6b: (Pharyngula:Prim-5, RNA in situ) PMID:35906287
- bhlhe41: (Larval:Protruding-mouth, RNA in situ) PMID:19578937; (Hatching:Long-pec, RNA in situ) PMID:19578937; 1 more
- birc2: (Hatching:Long-pec, RNA in situ) PMID:17934460
- birc5b: (Hatching:Long-pec, RNA in situ) PMID:19323830
- bmp2b: (Pharyngula:Prim-5, RNA in situ) PMID:30692543
- bmp4: (Pharyngula:Prim-5, RNA in situ) PMID:30692543
- bmpr1aa: (Pharyngula:Prim-5, RNA in situ) PMID:30692543
- bmpr1ab: (Pharyngula:Prim-25, RNA in situ) PMID:30692543; (Pharyngula:Prim-5, RNA in situ) PMID:30692543
- calcrla: (Hatching:Long-pec, RNA in situ) PMID:18326814
- cald1b: (Hatching:Long-pec, immunohistochemistry) PMID:18980955; (Pharyngula:Prim-25, immunohistochemistry) PMID:18980955; 1 more
- ccm2: (Pharyngula:Prim-5, RNA in situ) PMID:16873582; (Hatching:Long-pec, RNA in situ) PMID:16873582
- cdh5: (Hatching:Long-pec, RNA in situ) PMID:20549745; (Hatching:Long-pec, RNA in situ) PMID:16719917; 8 more
- cemip2: (Pharyngula:Prim-15, RNA in situ) PMID:28118600
- cnn2: (Pharyngula:Prim-5, RNA in situ) PMID:16317011; (Pharyngula:Prim-15, RNA in situ) PMID:16317011
- col12a1a: (Larval:Protruding-mouth, immunohistochemistry) PMID:18983916; (Hatching:Long-pec, immunohistochemistry) PMID:18983916
- col4a1: (Larval:Day 4, RNA in situ) PMID:35716957
- colec12: (Hatching:Long-pec, immunohistochemistry) PMID:22001438
- cpn1: (Hatching:Long-pec, RNA in situ) PMID:28500283; (Pharyngula:Prim-5, RNA in situ) PMID:28500283; 1 more
- crip2: (Larval:Protruding-mouth, RNA in situ) PMID:40074973
- cyp1a: (Hatching:Long-pec, RNA in situ) PMID:28817646
- dab2: (Pharyngula:Prim-15, RNA in situ) PMID:18835554; (Pharyngula:Prim-15, RNA in situ) PMID:24767999; 10 more
- dre-mir-107 (microRNA 107): (Hatching:Long-pec, RNA in situ) PMID:22340502
- dre-mir-221: (Hatching:Long-pec, RNA in situ) PMID:22340502
- dre-mir-222: (Hatching:Long-pec, RNA in situ) PMID:22340502
- dusp5: (Segmentation:26+ somites, RNA in situ) PMID:18927432
- ecscr: (Pharyngula:Prim-5, RNA in situ) PMID:20086248
- efnb2a: (Pharyngula:Prim-15, RNA in situ) PMID:24767999; (Hatching:Long-pec, RNA in situ) PMID:20631376
- elf3: (Hatching:Long-pec, RNA in situ) PMID:36383615; (Larval:Protruding-mouth, RNA in situ) PMID:36383615
- elmo1: (Pharyngula:Prim-5, RNA in situ) PMID:20466982
- emilin1a: (Pharyngula:Prim-5, RNA in situ) PMID:18095348
- eng: (Larval:Protruding-mouth, RNA in situ) PMID:31064821; (Pharyngula:Prim-5, RNA in situ) PMID:32538908; 6 more
- enox1: (Pharyngula:Prim-5, RNA in situ) PMID:24247717
- enpp2: (Pharyngula:Prim-15, RNA in situ) PMID:21971049
- ephb4a: (Hatching:Long-pec, RNA in situ) PMID:20631376; (Segmentation:26+ somites, RNA in situ) PMID:11585794; 12 more
- erg: (Segmentation:26+ somites, RNA in situ) PMID:19027849
- esama: (Pharyngula:Prim-5, RNA in situ) PMID:28264837; (Pharyngula:Prim-5, RNA in situ) PMID:19504456; 1 more
- esamb: (Pharyngula:Prim-5, RNA in situ) PMID:28264837
- etsrp: (Pharyngula:Prim-5, RNA in situ) PMID:31705559
- f2r: (Larval:Protruding-mouth, RNA in situ) PMID:21181945; (Pharyngula:Prim-5, RNA in situ) PMID:21181945; 1 more
- fam76b: (Hatching:Long-pec, RNA in situ) PMID:37838209; (Larval:Day 5, RNA in situ) PMID:37838209; 2 more
- fgd5a: (Pharyngula:Prim-5, RNA in situ) PMID:19308258
- fgfr1a: (Pharyngula:Prim-5, RNA in situ) PMID:25200605
- fgfr2: (Pharyngula:Prim-5, RNA in situ) PMID:25200605
- fli1: (Hatching:Long-pec, RNA in situ) PMID:40074973; (Pharyngula:Prim-5, RNA in situ) PMID:35276066; 17 more
- fli1rs (Fli-1 proto-oncogene, ETS transcription factor-related sequence): (Hatching:Long-pec, immunohistochemistry) PMID:23462469
- flt1: (Pharyngula:Prim-15, RNA in situ) PMID:21521739
- flt4: (Pharyngula:Prim-5, RNA in situ) PMID:18032732; (Pharyngula:Prim-5, RNA in situ) PMID:18469344; 48 more
- fmnl3: (Pharyngula:Prim-5, RNA in situ) PMID:22275430
- ftr82: (Pharyngula:Prim-5, RNA in situ) PMID:28098794
- gata2a: (Pharyngula:Prim-5, RNA in situ) PMID:25758220
- gdf6a (growth differentiation factor 6a): (Hatching:Long-pec, RNA in situ) PMID:29284606
- gipc1: (Pharyngula:Prim-5, RNA in situ) PMID:16740480
- gjb8: (Pharyngula:Prim-5, RNA in situ) PMID:35906287
- gnai2a: (Pharyngula:Prim-5, RNA in situ) PMID:34816109
- gtpbp1l: (Hatching:Long-pec, RNA in situ) PMID:36551964
- hapln1b: (Pharyngula:Prim-5, RNA in situ) PMID:19308258
- hdac3: (Pharyngula:Prim-25, RNA in situ) PMID:25006126
- hhex (hematopoietically expressed homeobox): (Hatching:Long-pec, RNA in situ) PMID:30006544; (Pharyngula:Prim-25, RNA in situ) PMID:30006544
- hmga2: (Pharyngula:Prim-15, RNA in situ) PMID:30448225; (Pharyngula:Prim-5, RNA in situ) PMID:34547256; 1 more
- hoxc9a: (Pharyngula:Prim-5, RNA in situ) PMID:21493894
- hspa12b: (Pharyngula:Prim-5, RNA in situ) PMID:16968741
- hspg2: (Larval:Day 5, RNA in situ) PMID:18426981
- icam3: (Larval:Protruding-mouth, RNA in situ) PMID:29777134; (Hatching:Long-pec, RNA in situ) PMID:29777134; 2 more
- ifi30a: (Pharyngula:Prim-5, RNA in situ) PMID:34301940; (Pharyngula:Prim-15, RNA in situ) PMID:34301940; 1 more
- iqgap1: (Pharyngula:Prim-25, RNA in situ) PMID:26286209
- itga5: (Pharyngula:Prim-15, RNA in situ) PMID:28179432
- itga9: (Pharyngula:Prim-15, RNA in situ) PMID:28179432
- kank4: (Pharyngula:Prim-5, RNA in situ) PMID:27292017
- kdr: (Pharyngula:Prim-25, RNA in situ) PMID:31433980; (Pharyngula:Prim-5, RNA in situ) PMID:25056693
- kdrl: (Pharyngula:Prim-5, RNA in situ) PMID:24699544; (Segmentation:26+ somites, RNA in situ) PMID:17090656; 20 more
- kif11: (Pharyngula:Prim-5, RNA in situ) PMID:24327603
- klf2a: (Larval:Protruding-mouth, RNA in situ) PMID:28530658; (Hatching:Long-pec, RNA in situ) PMID:26506092
- krit1: (Hatching:Long-pec, RNA in situ) PMID:16873582; (Pharyngula:Prim-5, RNA in situ) PMID:16873582
- lcp1 (lymphocyte cytosolic protein 1 (L-plastin)): (Pharyngula:Prim-5, RNA in situ) PMID:10433904; (Pharyngula:Prim-15, RNA in situ) PMID:10433904
- lrp1aa: (Pharyngula:Prim-25, RNA in situ) PMID:22777006
- lyve1a: (Pharyngula:Prim-15, RNA in situ); (Larval:Day 5, RNA in situ); 2 more
- lyve1b: (Larval:Protruding-mouth, RNA in situ); (Pharyngula:Prim-15, RNA in situ); 5 more
- lyz (lysozyme): (Hatching:Long-pec, RNA in situ) PMID:11900976
- mafba: (Pharyngula:Prim-5, RNA in situ) PMID:26253536; (Pharyngula:Prim-25, RNA in situ) PMID:26253536; 2 more
- mafbb: (Pharyngula:Prim-5, RNA in situ) PMID:19308258
- mb: (Hatching:Long-pec, RNA in situ) PMID:19378255
- mcamb: (Hatching:Long-pec, RNA in situ) PMID:15580611; (Larval:Protruding-mouth, RNA in situ) PMID:15580611
- mmp13b: (Pharyngula:Prim-5, RNA in situ) PMID:34816109
- mrc1a: (Pharyngula:Prim-15, RNA in situ) PMID:29976931; (Segmentation:26+ somites, RNA in situ) PMID:19504456; 6 more
- myo6a: (Pharyngula:Prim-5, RNA in situ) PMID:20434959
- naa35: (Pharyngula:Prim-5, RNA in situ) PMID:16484612
- ncor2: (Pharyngula:Prim-25, RNA in situ) PMID:25006126
- nova2: (Pharyngula:Prim-15, RNA in situ) PMID:31014480
- nr2f1b: (Pharyngula:Prim-5, RNA in situ) PMID:26572615
- nr2f2 (nuclear receptor subfamily 2, group F, member 2): (Pharyngula:Prim-5, RNA in situ) PMID:24699544; (Hatching:Long-pec, RNA in situ) PMID:21641336; 5 more
- nrp1a: (Pharyngula:Prim-15, RNA in situ) PMID:15741222
- nrp2a: (Larval:Day 5, RNA in situ) PMID:16732279
- ntn4: (Hatching:Long-pec, RNA in situ) PMID:22179604; (Pharyngula:Prim-15, RNA in situ) PMID:22179604; 1 more
- otc: (Pharyngula:Prim-5, RNA in situ) PMID:35906287
- p2ry12: (Pharyngula:Prim-5, RNA in situ) PMID:32555443
- pak2a: (Pharyngula:Prim-25, RNA in situ) PMID:17573532
- pank2: (Hatching:Long-pec, RNA in situ) PMID:26476142
- pax1b: (Hatching:Long-pec, RNA in situ) PMID:24463529
- plk2b: (Hatching:Long-pec, RNA in situ) PMID:26004360; (Pharyngula:Prim-5, RNA in situ) PMID:26004360
- plvapb: (Pharyngula:Prim-5, RNA in situ) PMID:16999953; (Pharyngula:Prim-15, RNA in situ) PMID:16999953
- plxnd1: (Pharyngula:Prim-5, RNA in situ) PMID:22510405
- prox1a: (Larval:Days 7-13, RNA in situ) PMID:16732279; (Larval:Protruding-mouth, RNA in situ) PMID:16732279; 3 more
- prox3: (Pharyngula:Prim-15, RNA in situ) PMID:22216143; (Larval:Protruding-mouth, RNA in situ) PMID:20976189; 1 more
- ptger3: (Pharyngula:Prim-5, RNA in situ) PMID:28254818
- ptger4b: (Hatching:Long-pec, RNA in situ) PMID:34549801; (Pharyngula:Prim-15, RNA in situ) PMID:34549801
- rasgrp4: (Hatching:Long-pec, RNA in situ) PMID:23184941; (Pharyngula:Prim-5, RNA in situ) PMID:23184941; 1 more
- rasip1: (Pharyngula:Prim-5, RNA in situ) PMID:23886837
- rbm24b: (Larval:Protruding-mouth, RNA in situ) PMID:22011202
- rhocb: (Pharyngula:Prim-5, RNA in situ) PMID:26136364
- rprma: (Hatching:Long-pec, RNA in situ) PMID:28562620; (Larval:Protruding-mouth, RNA in situ) PMID:28562620
- rprmb: (Hatching:Long-pec, RNA in situ) PMID:28562620; (Larval:Protruding-mouth, RNA in situ) PMID:28562620
- rprml: (Larval:Protruding-mouth, RNA in situ) PMID:28562620
- s1pr1: (Pharyngula:Prim-5, RNA in situ) PMID:23229546
- sec14l8: (Pharyngula:Prim-5, RNA in situ) PMID:30962435
- sele: (Larval:Protruding-mouth, RNA in situ) PMID:26473817; (Pharyngula:Prim-5, RNA in situ) PMID:26473817; 1 more
- selp (selectin P): (Pharyngula:Prim-15, RNA in situ) PMID:21151460; (Hatching:Long-pec, RNA in situ) PMID:21151460
- sh3gl3b: (Pharyngula:Prim-5, RNA in situ) PMID:19308258
- she: (Pharyngula:Prim-5, RNA in situ) PMID:19504456
- si:dkey-28n18.9: (Pharyngula:Prim-5, RNA in situ) PMID:35906287
- si:dkeyp-97a10.2 (si:dkeyp-97a10.2): (Pharyngula:Prim-5, RNA in situ) PMID:19308258
- slc20a1a (solute carrier family 20 member 1a): (Pharyngula:Prim-5, RNA in situ) PMID:32850778; (Pharyngula:Prim-5, RNA in situ) PMID:16531124
- slc25a38a: (Pharyngula:Prim-5, RNA in situ) PMID:26821380
- slc25a38b: (Pharyngula:Prim-5, RNA in situ) PMID:26821380
- slc6a6b: (Pharyngula:Prim-15, RNA in situ) PMID:18407297
- snrkb: (Larval:Protruding-mouth, RNA in situ) PMID:18723694; (Pharyngula:Prim-25, RNA in situ) PMID:18723694; 5 more
- sox18: (Pharyngula:Prim-25, RNA in situ) PMID:23520166; (Segmentation:26+ somites, RNA in situ) PMID:18094332; 4 more
- sox7: (Pharyngula:Prim-5, RNA in situ) PMID:23520166; (Pharyngula:Prim-5, RNA in situ) PMID:18094332; 4 more
- stab1: (Pharyngula:Prim-5, RNA in situ) PMID:24586357; (Pharyngula:Prim-5, RNA in situ) PMID:24699544; 2 more
- stab2: (Pharyngula:Prim-5, RNA in situ) PMID:19504456; (Pharyngula:Prim-5, RNA in situ) PMID:24586357; 3 more
- sulf1: (Pharyngula:Prim-5, RNA in situ) PMID:23959107
- tab2: (Pharyngula:Prim-15, RNA in situ) PMID:20493459
- tal1: (Pharyngula:Prim-5, RNA in situ) PMID:40074973
- tcf15: (Pharyngula:Prim-5, RNA in situ) PMID:34816109
- tek (TEK tyrosine kinase, endothelial): (Pharyngula:Prim-5, RNA in situ) PMID:12413901; (Pharyngula:Prim-5, RNA in situ) PMID:17090656; 7 more
- tgfb1a: (Pharyngula:Prim-5, RNA in situ) PMID:27499523
- tgfb1b: (Pharyngula:Prim-5, RNA in situ) PMID:27499523
- tgfbr2b: (Pharyngula:Prim-15, RNA in situ) PMID:27499523
- thsd1: (Pharyngula:Prim-5, RNA in situ) PMID:26822228
- tie1: (Hatching:Long-pec, RNA in situ) PMID:18388326; (Pharyngula:Prim-5, RNA in situ) PMID:18656453; 5 more
- traf4a: (Segmentation:26+ somites, RNA in situ) PMID:15749085
- tspan18a: (Pharyngula:Prim-15, RNA in situ) PMID:32694189
- tspo: (Pharyngula:Prim-15, RNA in situ) PMID:19723704
- unc5b: (Pharyngula:Prim-5, RNA in situ) PMID:20466982
- vap: (Hatching:Long-pec, RNA in situ) PMID:22510405; (Pharyngula:Prim-5, RNA in situ) PMID:22510405
- vegfaa: (Pharyngula:Prim-5, RNA in situ) PMID:16617120
- vegfc: (Pharyngula:Prim-15, RNA in situ) PMID:24767999
- wnk1a: (Pharyngula:Prim-5, RNA in situ) PMID:25171174; (Hatching:Long-pec, RNA in situ) PMID:25171174; 1 more
- wnk1b: (Hatching:Long-pec, RNA in situ) PMID:25171174; (Pharyngula:Prim-15, RNA in situ) PMID:25171174; 1 more
- wu:fc25e04: (Pharyngula:Prim-5, RNA in situ) PMID:19308258
- wu:fd56d05: (Pharyngula:Prim-5, RNA in situ) PMID:19308258
- yrk: (Pharyngula:Prim-5, RNA in situ) PMID:19504456; (Pharyngula:Prim-5, RNA in situ) PMID:19308258

Structure: posterior cardinal vein
Continuation of the caudal vein cranial to the anal pore. The cardinal vein splits into a pair of vessels in the cranial trunk, just caudal to the radix of the aorta. The posterior cardinals each empty into the common cardinal vein.
Identifier: ZFA:0000477
Synonyms: axial vein; caudal cardinal veins; PCV; postcardinal vein
Parent terms: is a anatomical entity; is a vein; part of cardinal system; part of trunk vasculature; part of axial blood vessel
